GO term: hydroxypyruvate isomerase activity
Species: Canis lupus familiaris
Database: Gene Ontology annotations
Description: Catalysis of the reaction: 3-hydroxypyruvate = 2-hydroxy-3-oxopropanoate.
Identifier: GO:0008903
Parent terms: is a intramolecular oxidoreductase activity, interconverting aldoses and ketoses
Aspect: molecular function
Evidence codes: IEA electronic annotation

Genes annotated directly (1):
- HYI (hydroxypyruvate isomerase (putative)): enables, IEA
